Organism: Rattus norvegicus
Source: Rat Genome Database, Mammalian Phenotype annotations

Genes whose perturbation gives this phenotype (1):
- Mkx (mohawk homeobox): PMID:27370800

Phenotype: abnormal tendon morphology
any structural anomaly of the fibrous bands or cords of connective tissue at the ends of muscle fibers that attach muscles to bones and other structures
Identifier: MP:0005503
Parent terms: is a abnormal muscle morphology; is a abnormal skeleton morphology
Child terms with annotated genes: abnormal tendon collagen fibril morphology (1)
